# acetaldehyde dehydrogenase (NAD+) activity

Organism: Sus scrofa
Source: Gene Ontology annotations
Aspect: molecular function
Evidence codes: IEA electronic annotation; ISS sequence or structural similarity

Catalysis of the reaction: acetaldehyde + NAD+ + H2O = acetate + NADH + 2 H+.

Genes annotated directly (2):
- ALDH1B1 (aldehyde dehydrogenase 1 family member B1): enables, IEA
- ALDH9A1 (aldehyde dehydrogenase 9 family member A1): enables, ISS; IEA

Identifier: GO:0140087
Parent terms: is a aldehyde dehydrogenase (NAD+) activity
